microRNA set: epithelial tube morphogenesis
Species: Homo sapiens
Database: miEAA, miRPathDB GO Biological process mature

microRNAs (54):
- hsa-miR-101-3p
- hsa-miR-125a-5p
- hsa-miR-125b-5p
- hsa-miR-126-3p
- hsa-miR-128-1-5p
- hsa-miR-130a-3p
- hsa-miR-133b
- hsa-miR-138-5p
- hsa-miR-140-5p
- hsa-miR-141-3p
- hsa-miR-144-3p
- hsa-miR-145-5p
- hsa-miR-146a-5p
- hsa-miR-148a-3p
- hsa-miR-152-3p
- hsa-miR-18a-5p
- hsa-miR-196b-5p
- hsa-miR-199a-5p
- hsa-miR-199b-5p
- hsa-miR-200a-3p
- hsa-miR-200b-3p
- hsa-miR-200c-3p
- hsa-miR-203a-3p
- hsa-miR-206
- hsa-miR-21-5p
- hsa-miR-212-3p
- hsa-miR-218-5p
- hsa-miR-22-3p
- hsa-miR-296-5p
- hsa-miR-31-5p
- hsa-miR-342-5p
- hsa-miR-34a-3p
- hsa-miR-34a-5p
- hsa-miR-34c-5p
- hsa-miR-3618
- hsa-miR-378a-3p
- hsa-miR-422a
- hsa-miR-429
- hsa-miR-451a
- hsa-miR-452-5p
- hsa-miR-4664-5p
- hsa-miR-4667-5p
- hsa-miR-4700-5p
- hsa-miR-487b-3p
- hsa-miR-663a
- hsa-miR-6740-5p
- hsa-miR-6814-3p
- hsa-miR-6872-5p
- hsa-miR-6881-5p
- hsa-miR-744-5p
- hsa-miR-8089
- hsa-miR-9-5p
- hsa-miR-92a-2-5p
- hsa-miR-96-5p
